# plasma membrane raft

Organism: Sus scrofa
Source: Gene Ontology annotations
Aspect: cellular component
Evidence codes: IBA biological aspect of ancestor; IDA direct assay; IEA electronic annotation; ISS sequence or structural similarity

A membrane raft that is part of the plasma membrane.

Genes annotated directly (2):
- CAV2 (caveolin 2): located in, IEA; ISS PMID:15569306
- CD177 (CD177 molecule): is active in, IBA

Genes annotated directly: located in, IEA (18):
- ADD2 (adducin 2)
- CALHM1 (calcium homeostasis modulator 1)
- CD8A (CD8 subunit alpha)
- CDH2 (cadherin 2)
- EZR (ezrin)
- FLOT1 (flotillin 1)
- HAS2 (hyaluronan synthase 2)
- ITGB2 (integrin subunit beta 2)
- LCP2 (lymphocyte cytosolic protein 2)
- MS4A1 (membrane spanning 4-domains A1)
- MYO1A (myosin IA)
- ORAI1 (ORAI calcium release-activated calcium modulator 1)
- PRKAR1A (protein kinase cAMP-dependent type I regulatory subunit alpha)
- PRKAR2A (protein kinase cAMP-dependent type II regulatory subunit alpha)
- PRTN3 (proteinase 3)
- SKAP1 (src kinase associated phosphoprotein 1)
- TRABD2B (TraB domain containing 2B)
- TREM2 (triggering receptor expressed on myeloid cells 2)

Genes annotated directly: is active in, IEA (4):
TLR1, RECK, TLR2, GDPD5

Shown not to apply (1):
- SIGLEC1 (sialic acid binding Ig like lectin 1): located in, IDA PMID:21359217

Further genes annotated to more specific terms (51):
- MAPK3 (mitogen-activated protein kinase 3)
- CLN3 (CLN3 lysosomal/endosomal transmembrane protein, battenin)
- NOS3 (nitric oxide synthase 3)
- ADTRP (androgen dependent TFPI regulating protein)
- AQP1 (aquaporin 1)
- MLC1 (modulator of VRAC current 1)
- KIF18A (kinesin family member 18A)
- JAK2 (Janus kinase 2)
- ADRA1A (adrenoceptor alpha 1A)
- CDH13 (cadherin 13)
- CAVIN3 (caveolae associated protein 3)
- HCK (HCK proto-oncogene, Src family tyrosine kinase)
- LRP6 (LDL receptor related protein 6)
- EHD2 (EH domain containing 2)
- ENTPD1 (ectonucleoside triphosphate diphosphohydrolase 1)
- POPDC1 (popeye domain cAMP effector 1)
- CDH1 (cadherin 1)
- SCARB1 (scavenger receptor class B member 1)
- LIPE (lipase E, hormone sensitive type)
- PLPP2 (phospholipid phosphatase 2)
- CAVIN4 (caveolae associated protein 4)
- DLC1 (DLC1 Rho GTPase activating protein)
- PLVAP (plasmalemma vesicle associated protein)
- F2R (coagulation factor II thrombin receptor)
- HTR2A (5-hydroxytryptamine receptor 2A)
- CAVIN1 (caveolae associated protein 1)
- CAV3 (caveolin 3)
- RANGRF (RAN guanine nucleotide release factor)
- CTNNB1 (catenin beta 1)
- PACSIN2 (protein kinase C and casein kinase substrate in neurons 2)
- CBL (Cbl proto-oncogene)
- MAPK1 (mitogen-activated protein kinase 1)
- SLC6A3 (solute carrier family 6 member 3)
- FLOT2 (flotillin 2)
- SRC (SRC proto-oncogene, non-receptor tyrosine kinase)
- ADRA1B (adrenoceptor alpha 1B)
- MAPK4 (mitogen-activated protein kinase 4)
- TRPC4 (transient receptor potential cation channel subfamily C member 4)
- SMO (smoothened, frizzled class receptor)
- LOC100511343 (platelet glycoprotein 4)
- LRRK2 (leucine rich repeat kinase 2)
- PLPP1 (phospholipid phosphatase 1)
- ADCY8 (adenylate cyclase 8)
- CAVIN2 (caveolae associated protein 2)
- CDH15 (cadherin 15)
- FXYD1 (FXYD domain containing ion transport regulator 1)
- IRS1 (insulin receptor substrate 1)
- CAV1 (caveolin 1)
- PTGIS (prostaglandin I2 synthase)
- SMPD2 (sphingomyelin phosphodiesterase 2)
- HDAC6 (histone deacetylase 6)

Identifier: GO:0044853
Parent terms: is a membrane raft; is a plasma membrane region
Child terms with annotated genes: caveola (53)
